# ZNF691 (zinc finger protein 691)

Organism: Homo sapiens
Source: TransmiR v3, ChIP-seq

Level 1: binding at a predicted promoter (22):
- hsa-mir-10396a
- hsa-mir-12136
- hsa-mir-1229
- hsa-mir-1302-10
- hsa-mir-1302-3
- hsa-mir-2467
- hsa-mir-3128
- hsa-mir-340
- hsa-mir-3648-2
- hsa-mir-3921
- hsa-mir-4440
- hsa-mir-4441
- hsa-mir-4503
- hsa-mir-4514
- hsa-mir-4728
- hsa-mir-4793
- hsa-mir-5704
- hsa-mir-621
- hsa-mir-6515
- hsa-mir-6859-2
- hsa-mir-7-3
- hsa-mir-8075

Level 2: binding at a promoter supported by high-throughput data (24):
hsa-mir-5000 hsa-mir-3150a hsa-mir-4786 hsa-mir-1253 hsa-mir-3192 hsa-mir-6878 hsa-mir-4774 hsa-mir-499a hsa-mir-5091 hsa-mir-578 hsa-mir-5094 hsa-mir-6866 hsa-mir-762 hsa-mir-6070 hsa-mir-4438 hsa-mir-6512 hsa-mir-6859-3 hsa-mir-5006 hsa-mir-4506 hsa-mir-4782 hsa-mir-4448 hsa-mir-5001 hsa-mir-5009 hsa-mir-558
